# abnormal sympathetic neuron innervation pattern

Organism: Mus musculus
Source: Mouse Genome Informatics, Mammalian Phenotype annotations of single-gene genotypes

any changes in the placement, morphology or number of nerve fibers to sympathetic termini

Genes whose perturbation gives this phenotype (2):
- Ffar3 (free fatty acid receptor 3): Ffar3<tm1Gzt>/Ffar3<tm1Gzt> PMID:21518883
- Gfra3 (glial cell line derived neurotrophic factor family receptor alpha 3): Gfra3<tm1Hmd>/Gfra3<tm1Hmd> PMID:10482239

Identifier: MP:0009284
Parent terms: is a abnormal sympathetic neuron morphology; is a abnormal innervation
